Disease: congenital disorder of glycosylation type IIb
Species: Rattus norvegicus
Database: Rat Genome Database disease ontology annotations
Description: A congenital disorder of glycosylation type II that has material basis in an autosomal recessive mutation of the MOGS gene on chromosome 2p13.1.
Identifier: DOID:0070254
Synonyms: CDG2B; CDG IIB; CDGIIB; congenital disorder of glycosylation type 2B; glucosidase I deficiency; MOGS-CONGENITAL DISORDER OF GLYCOSYLATION
Parent terms: is a congenital disorder of glycosylation type II; is a autosomal recessive disease
Evidence codes: ISO sequence orthology

Genes annotated directly (1):
- Mogs (mannosyl-oligosaccharide glucosidase): ISO from CTD; ISO from OMIM; ISO from ClinVar PMID:25741868
